autosomal recessive intellectual developmental disorder 66
Xenopus tropicalis, Alliance of Genome Resources disease annotations

An autosomal recessive intellectual developmental disorder that is characterized by delayed speech development, neuropsychiatric symptoms, and relatively normal life span and that has material basis in homozygous mutation in the C12ORF4 gene on chromosome 12p13.

Identifier: DOID:0081227
Synonyms: INTELLECTUAL DISABILITY, AUTOSOMAL RECESSIVE 66; mental retardation, autosomal recessive 66; MRT66
Parent terms: is a autosomal recessive intellectual developmental disorder
Evidence codes: IEA electronic annotation

Associated genes (1):
- ferry3 (FERRY endosomal RAB5 effector complex subunit 3): implicated via orthology, IEA based on FERRY3 (Hsa)
